alveolar macrophage cell line
Homo sapiens, Harmonizome dataset TISSUES Text-mining Tissue Protein Expression Evidence Scores

Set type: tissue
Association: protein-tissue associations from automated text-mining of biomedical literature
Measurement: association by text-mining

Genes (58):
SFTPD, TLR4, CIMIP1, TNF, SLC39A4, CLEC7A, SLC11A1, MRC1, IL1B, ALDH3A1, PCSK1, SLC30A1, MYD88, MST1, TRAF1, RELA, CCL3, SLC40A1, BDKRB1, SERPINA2, CSF2RA, CCL4L2, IL23A, CCL4L1, CCL13,
TLR2, GP2, TLR3, IL6, ATG7, MIXL1, CCL7, CASP3, PTS, ATG5, HSPA1A, CANX, CXCL11, PTPN1, LY96, GADD45A, ACE2, CXCR1, CSN3, ADAM17, CSF2, ATIC, JAK1, ALB, IL15,
DDIT3, CYP1B1, IFNB1, PTPN11, STAT1, LPL, MAPK8, JAK2
